WAY-350568
Homo sapiens, Probes & Drugs

Targets (9):
- KDM4E (lysine demethylase 4E): biochemical pActivity 4.55
- RAB9A (RAB9A, member RAS oncogene family): biochemical pActivity 5.35
- ALOX15 (arachidonate 15-lipoxygenase): biochemical pActivity 4.5
- TP53 (tumor protein p53): biochemical pActivity 4.9
- TSHR (thyroid stimulating hormone receptor): biochemical pActivity 4.4
- NPC1 (NPC intracellular cholesterol transporter 1): biochemical pActivity 5.5
- LEF: biochemical pActivity 4.9
- RORC (RAR related orphan receptor C): biochemical pActivity 4.58
- HSD17B10 (hydroxysteroid 17-beta dehydrogenase 10): biochemical pActivity 4.4
